# MP_ABNORMAL_MIDBRAIN_ROOF_PLATE_MORPHOLOGY

Organism: Mus musculus
Source: MSigDB 2026.2.Mm, Mammalian Phenotype Ontology

any structural anomaly of the mesencephalic roof plate, including the caudal and rostral part of the midbrain roof

Members (36):
Lmx1b, Dyrk1a, Ap3b1, En1, Mid1, Kcnq2, Fgf17, Ireb2, Tal2, Tfap2d, Fgf8, Strbp, Pou4f2, Cd247, En2, Otx1, Pax2, Suz12, Gbx2, Foxb1, Pax5, Wnt1, Pomgnt1, Gli3, Fgfr1,
Vac14, Ngfr, Fkrp, Pdzd8, Tenm2, Otx2, Magee2, Lrp6, Unc5c, Chrnb2, Kat6b

Exact source: MP:0006103
